Organism: Mus musculus
Source: Gene Ontology annotations
Aspect: cellular component
Evidence codes: IDA direct assay; IEA electronic annotation; ISO sequence orthology

Genes annotated directly (9):
- Cacng7 (calcium channel, voltage-dependent, gamma subunit 7): located in, ISO; IEA
- Cacng2 (calcium channel, voltage-dependent, gamma subunit 2): located in, ISO; IEA
- Nfib (nuclear factor I/B): located in, IDA PMID:19107796
- Lrrc4b (leucine rich repeat containing 4B): located in, IDA PMID:23791195
- Slc17a7 (solute carrier family 17 (sodium-dependent inorganic phosphate cotransporter), member 7): located in, IDA PMID:23791195
- Bin1 (bridging integrator 1): located in, ISO
- Dab2ip (disabled 2 interacting protein): located in, IDA PMID:23326475
- Dlg4 (discs large MAGUK scaffold protein 4): located in, IDA PMID:23791195
- Syde1 (synapse defective 1, Rho GTPase, homolog 1 (C. elegans)): located in, IDA PMID:23791195

GO term: cerebellar mossy fiber
An axon arising from cerebellar projecting cells in the cochlea, vestibular nuclei, spinal cord, reticular formation, cerebellar nuclei and basilar pontine nuclei. Mossy fibers enter through all three cerebellar peduncles and send collaterals to the deep cerebellar nuclei, then branch in the white matter and terminate in the granule cell layer. Through this branching, a given mossy fiber can innervate several folia. Mossy fibers synapse on granule cells. The synaptic contacts are made at enlargements along the length of the mossy fiber called mossy fiber rosettes. The enlargements of the rosettes give the axons a mossy-looking appearance in Golgi stained preparations.
Identifier: GO:0044300
Synonyms: cerebellar mossy fibre
Parent terms: is a axon
